tRNA metabolic process
Macaca mulatta, Gene Ontology annotations

The chemical reactions and pathways involving tRNA, transfer RNA, a class of relatively small RNA molecules responsible for mediating the insertion of amino acids into the sequence of nascent polypeptide chains during protein synthesis. Transfer RNA is characterized by the presence of many unusual minor bases, the function of which has not been completely established.

Identifier: GO:0006399
Synonyms: tRNA metabolism
Parent terms: is a RNA metabolic process
Child terms with annotated genes: tRNA processing (122); tRNA transcription (4); tRNA decay (10); tRNA aminoacylation (44); aminoacyl-tRNA metabolism involved in translational fidelity (13)
Aspect: biological process
Evidence codes: IBA biological aspect of ancestor; IEA electronic annotation

Genes annotated directly (3):
- DTD2 (D-aminoacyl-tRNA deacylase 2): involved in, IBA
- DTD1 (D-aminoacyl-tRNA deacylase 1): involved in, IEA; IBA
- F7G164: involved in, IBA; IEA

Further genes annotated to more specific terms (174):
LOC712203, TRMT5, TRNT1, CTU1, RPP14, LCMT2, YARS1, THUMPD3, MTFMT, SLFN11, TYW3, RPUSD2, PUS7, WARS2, TRMT11, TRUB1, EXOSC3, DUS1L, DUS4L, ZCCHC7, MPST, QTGAL, QTMAN, HARS1, DDX1,
METTL2A, METTL1, LOC718712, EXOSC2, POP5, NARS1, TARS1, TSEN2, TRMU, ELAC1, SARS2, GARS1, TRIT1, ALKBH1, GATC, IARS2, RARS2, POLR3D, VARS1, AIMP1, ELP1, OSGEP, PRORP, PARS2, TARS3,
MARS1, RARS1, CDK5RAP1, TRMO, THADA, PYROXD1, EPRS1, QRSL1, VARS2, TRMT61A, TXNDC12, DARS2, WDR6, OSGEPL1, TSLIG2, WARS1, IARS1, EXOSC8, RPP21, CARS2, POP7, CLP1, RPP38, YRDC, THUMPD2,
ALKBH8, TRMT44, TRMT1, TARBP1, NSUN3, TRMT61B, QNG1, KARS1, ADAT2, TSEN15, GTPBP3, TPRKB, FTSJ1, EXOSC9, TSLIG1, POLR2E, RTCB, EXOSC7, THG1L, TRMT10B, TYW5, CARS1, AARS2, MTO1, TRMT1L,
URM1, DARS1, POLR2F, NSUN2, RPP30, ELAC2, TRMT112, CDKAL1, PUSL1, DUS2, TRPT1, METTL6, POP1, TSEN54, THUMPD1, ELP3, FARS2, MARS2, NSUN6, YARS2, FARSA, BCAP29, FARSB, RPUSD4, RTRAF,
QARS1, TRMT9B, CTU2, POP4, TRUB2, TARS2, PUS10, POLR3A, DTWD1, RPP40, GATB, LARS2, DUS3L, TRDMT1, TRMT10C, LARS1, EARS2, TSEN34, TRMT10A, QTRT1, WDR4, NAT10, TLK2, PUS1, ADAT1,
EXOSC10, MOCS3, QTRT2, ELP2, DTWD2, GON7, TRMT6, HARS2, PUS3, LOC703026, DALRD3, TRMT13, HSD17B10, AARS1, LOC718926, RPP25L, NARS2, TYW2, ELP6, SARS1, ELP4, SEPSECS, ELP5, SLC35F2
